Organism: Homo sapiens
Source: Enrichr library DisGeNET
Set type: genes associated with a disease
Resource: https://www.disgenet.org

Genes (10):
CLEC5A, IFNA1, IL1B, IFNA13, IL1RN, MICB, HLA-A, PLG, PLCE1, IL1R1

Set: Dengue Shock Syndrome
